Leukemia_Sanchez-Guijo08_25genes
Homo sapiens, GeneSigDB

SuppTable2k Genes related to cell adhesion

Tissue: Leukemia
Study organism: Human
Platform: affy_U133A
Source paper: PMID 18722011, SuppTable2k1

Genes (25):
GJB4, ADAM11, PCDHGC5, AMOT, DAAM2, CTNNA1, SELP, STAB1, PRR5, CDH15, ITGBL1, ACTN2, CDH11, TROAP, GP1BA, PCDHGB6, ICAM1, ADAM22, SIGLEC6, LAMA4, LIMA1, CADM3, PCDHGA1, MCAM, FLOT2
